Disease: peroxisome biogenesis disorder 5A
Species: Mus musculus
Database: Alliance of Genome Resources disease annotations
Description: A Zellweger syndrome that has material basis in homozygous mutation in the PEX2 gene on chromosome 8q21.
Identifier: DOID:0080480
Synonyms: PBD5A; Peroxisome Biogenesis Disorder 5A (Zellweger)
Parent terms: is a peroxisomal biogenesis disorder; is a Zellweger syndrome
Evidence codes: IEA electronic annotation

Associated genes (1):
- Pex2 (peroxisomal biogenesis factor 2): implicated via orthology, IEA based on PEX2 (Hsa), Pex2 (Dme)
